# Histamine H1 Receptor Activation

Organism: Homo sapiens
Source: SMPDB, Enrichment Map gene sets

Genes (8):
- ITPR1 (inositol 1,4,5-trisphosphate receptor type 1)
- PRKCB (protein kinase C beta)
- GNG2 (G protein subunit gamma 2)
- GNAQ (G protein subunit alpha q)
- NFKB1 (nuclear factor kappa B subunit 1)
- PLCB1 (phospholipase C beta 1)
- GNB1 (G protein subunit beta 1)
- HRH1 (histamine receptor H1)

Identifier: SMP0063452
